Organism: Homo sapiens
Source: Harmonizome
Gene-disease associations curated from genetic association studies

DAZ1 (oligozoospermia; disease cluster belonging to disease group reproduction (Genetic Association Database))
HLA-DRB1 (thyroid carcinoma)
IL4R (normal volunteers; disease cluster belonging to disease group immune (Genetic Association Database))
CDYL, DMD, HIVEP3, NCEH1, RGS6, RSL24D1P11 (ocular physiological phenomena; disease cluster belonging to disease group neurological (Genetic Association Database))
GNPTAB (mucolipidoses)
GSTP1, MGMT, NQO1 (temozolomide)
CD28, CTLA4 (kidney allograft function; disease cluster belonging to disease group renal (Genetic Association Database))
HMOX1 (inflammatory response; The immediate defensive reaction (by vertebrate tissue) to infection or injury caused by chemical or physical agents. The process is characterized by local vasodilation, extravasation of plasma into intercellular spaces and accumulation of white blood cells and macrophages. (Gene Ontology, GO_0006954))
FGA, FGB (post-trauma fibrinogen increase; disease cluster belonging to disease group other (Genetic Association Database))
DRD3, HTR2A, SLC6A4 (impulse control disorder; A disease of mental health that involves a failure to resist an impulsive act or behaviour that may be harmful to self or others. (Human Disease Ontology, DOID_10937))
HLA-DRB1 (polyneuropathies)
ARSB, EPS8, HFE (ferritins)
ALAD, MTHFR, VDR (lead poisoning)
CTLA4, TNFRSF1A, TNFRSF1B (thyroiditis, autoimmune)
DISC1, HTR1A, HTR2A, P2RX7, TSNAX (depression ; bipolar disorder; disease cluster belonging to disease group psych (Genetic Association Database))
TGFB1 (giardiasis; A parasitic protozoa infectious disease that involves infection of the small intestine by a single-celled enteric protozoan parasite Giardia intestinalis. The symptoms include greasy and malodorous stools, diarrhea, abdominal pain, bloating, nausea, and vomiting. (Human Disease Ontology, DOID_10718))
LEPR, UCP1, UCP2, UCP3 (overfeeding)
IL10 (inflammation; aging; disease cluster belonging to disease group immune (Genetic Association Database))
TNF (delayed graft function; inflammation; disease cluster belonging to disease group immune (Genetic Association Database))
BDNF (leukoencephalopathies)
PSMB8 (jra)
HCP5, ST6GAL1 (floxacillin)
FUT6, FUT8, HNF1A (polysaccharides)
ANKRD30A, FADS3, SV2B (sphingomyelins)
TLR2 (filariasis; A parasitic helminthiasis infectious disease that involves parasitic infection of the lymphatics and subcutaneous tissue by nematodes of the superfamily Filarioidea. (Human Disease Ontology, DOID_1080))
APOC3 (cognitive function and diabetes; disease cluster belonging to disease group metabolic (Genetic Association Database))
CCR5 (normal distribution; disease cluster belonging to disease group neurological (Genetic Association Database))
ABI2, BCHE, RNPEP (butyrylcholinesterase)
ACE (endovascular revascularization; disease cluster belonging to disease group cardiovascular (Genetic Association Database))
ADAMTS20, ADIPOR2, DACH1, FHIT, NELL1, ZNF521 (anticonvulsants)

Collection: GAD Gene-Disease Associations
